Organism: Mus musculus
Source: Alliance of Genome Resources disease annotations
Evidence codes: IEA electronic annotation

Associated genes (1):
- Slc7a14 (solute carrier family 7 (cationic amino acid transporter, y+ system), member 14): implicated via orthology, IEA based on SLC7A14 (Hsa)

Disease: retinitis pigmentosa 68
A retinitis pigmentosa that has material basis in mutation in the SLC7A14 gene on chromosome 3q26.
Identifier: DOID:0110374
Synonyms: RP68; SLC7A14-RELATED CONDITION
Parent terms: is a autosomal recessive disease; is a retinitis pigmentosa
